Organism: Homo sapiens
Source: Harmonizome dataset COSMIC Cell Line Gene Mutation Profiles
Set type: cell line
Association: gene-cell line associations by mutation of gene in cell line
Measurement: gene mutation by data aggregation

Genes (543):
MTF1, PCDHB7, CXCR6, KIRREL1, OR6K6, ZNF160, HRNR, PDZRN4, PRKCB, DMAC2L, PSIP1, VWA3A, LRFN5, FOXN2, PDE4DIP, TMEM86A, PCDHA12, SLC29A2, ZKSCAN2, NLRC4, FCGBP, KRT34, SPTA1, NUMA1, ATAD3B,
PRRX2, OR6C1, PTGER3, NSDHL, GUCY2C, CA2, ACADL, LPO, COX15, CCDC180, TEX35, IGDCC3, ZNF536, TTLL5, RCBTB1, PAX7, CRIM1, AKT1, DAZAP1, ANKHD1-EIF4EBP3, SDF4, CEP192, LOXL2, GMIP, CDH5,
ANOS1, A2M, DNAJB12, FBXO39, ROCK1, PER1, OSBP2, SLC25A32, HYDIN, NOTCH3, MTR, DISP1, MCCC2, NRG1, PRSS23, PTK2, TRANK1, LRRFIP2, DEPTOR, NRBF2, DRD3, LRP1B, LETM1, OTOR, IQGAP2,
HOGA1, SMPD4, NTSR1, TUBGCP6, PAPPA2, SPATA16, RCHY1, GCOM1, PSAT1, LPL, PHKG1, MAN1C1, MYLK, MPDZ, PRR16, MASP2, CDK20, OLIG2, SIPA1L3, INPP5B, NCAM2, WDPCP, ADAM28, KRT26, APCS,
TTC14, HSPBP1, EPS8L2, OAS1, MUC4, ARHGAP24, FAM120B, IGSF3, PPT1, AWAT2, GCNT7, CCNB3, HIPK3, PROCA1, SZT2, VCAN, RAPGEF5, ZMIZ2, TXNL1, CELSR1, RYR3, TEX10, CD276, MARCHF10, PAGE2,
ANKRD36C, APOL5, BUB1B, CCNL2, DONSON, NOTCH2NLA, MME, GC, ANKRD28, RAB19, ABHD12, ULK4, LAMB4, BAIAP3, L3MBTL4, HPX, EIF3D, PRKDC, TTLL7, DMBT1, VPS26C, KRT16, ZFP64, NBEAL2, PLCB4,
MYOG, KIF2A, SPOP, FAM53B, PRMT9, OPA1, AGFG1, NUP43, BRWD1, CAMK2N1, PHGDH, ESR2, SAMD12, BCORL1, HAUS6, INTS8, SCFD2, DMD, CAMK2N2, E2F3, DISP2, ANGPTL2, RSPH14, MMP13, GNPTAB,
USP49, CAGE1, FRS2, SLCO1B3, SPAG17, OR51B6, C7, TLN2, WDR87, AUNIP, TSPAN18, EXD1, MAP3K10, ZNG1A, GPR75, RPA3, RCL1, POU4F1, TARS2, RAD9B, RIN2, NLRP14, EML3, YIPF7, PUM2,
SEPTIN6, TCHH, LTBP1, NTRK1, RPH3A, CPED1, PTPN2, ENTPD8, VSX2, WSB1, KLHDC8B, EPHX1, PDK1, UNK, CTSD, PTGER4, CACNA1F, POM121, GJA9, WDR19, LTBP4, VRK3, RAB26, THG1L, DVL1,
GSG1, STAT4, PFAS, BIRC6, FLYWCH1, MCM2, OR8K1, MLLT6, TYK2, NPY4R, TTC21B, UNC93B6, CNTNAP2, SPICE1, TFRC, EGR2, ARHGAP35, SSR1, ATAT1, PADI2, CD200, PLEC, TOP2B, ACSL1, ACAA1,
FNBP1, DCDC2, DECR2, FCRL2, SNX29P1, MKI67, OC90, SCN2A, ZXDA, GRM5, TGFBRAP1, PCIF1, ENG, ERBB4, CDK18, HCLS1, GPC5, OTUD6A, ZNF318, DHRS12, SPINK5, FUT9, ADGRA1, BCLAF1, RELN,
ZNF154, ZNF229, KLK10, SLC9A9, LILRA1, CTPS2, JMJD7-PLA2G4B, CR1, KIF14, EPHB2, ASXL2, RAB21, BTAF1, NOTUM, CCDC17, KIF20B, AP1G2, EPPK1, UTRN, PLEKHH3, PLXNB1, PPOX, MCHR2, CUX2, FBXW2,
GCN1, ZDHHC11, TAB2, RTTN, FAM151A, BIRC2, LRRC66, KBTBD7, PANK1, SLC25A37, HHLA1, ZNF687, MTMR4, RAB40AL, NEBL, NTRK3, EYA1, RSPH4A, FGD4, MARVELD3, TMC1, OTOA, RPL35A, EGFLAM, ATP11B,
PPM1D, CDKAL1, ITGA4, SMAD1, SPTBN5, RNF40, OLFML1, C2CD5, LPCAT2, NWD2, GP5, MTFMT, HELZ2, NKTR, LPAR4, CNTLN, OR6C76, FRS3, PIGU, ALDOA, KIF1B, AQP11, MUC5AC, RIMKLA, KMT2C,
PPFIA4, PHRF1, MORN3, APBB1, IPO7, SLC25A26, ERAS, UNC5A, KRT1, EME1, HEPH, RNF111, NSMCE2, ANKRD18A, LILRB2, ITGA1, TMX1, STAU2, RAI2, GNL3, SLC26A7, CDYL, LONRF3, DHX37, TIRAP,
CHD9, KIF21B, TYMP, LLGL2, COL6A3, GRAMD1C, RNFT2, H2AC17, ZNF20, PRDM10, AMOT, HNRNPCL1, TMF1, BCAT1, CGB8, KCNU1, CAMK2G, IFI35, STAB1, COQ2, AQP4, CREBBP, AGAP3, ARHGAP25, RPRD1A,
SENP5, PNP, SPEF2, BRD9, ZNF544, GPX8, ZSCAN5A, FBRSL1, ADGRD2, KCNK1, ZSCAN32, CFHR4, BTN3A3, CPNE2, PEX16, TBXA2R, THUMPD3, GK2, MTERF1, MAP1A, SACK1E, PATL1, CDKL5, CCDC160, TRPC7,
TPPP2, JAG2, SLC1A2, FBXO7, ATP8A2, ZCRB1, VPS39, CARD14, SNAPC4, TPH1, FAM13B, NEB, SPINT1, HACD2, CUEDC2, TECTA, SYCP1, DNAH14, TSGA10, EXT1, UBASH3B, ANKRD12, STK11IP, GCC2, RNF207,
CDSN, TRPM7, PUM3, KIF18A, ABCF2, SLC68A1, PTDSS2, PTGES3, OS9, SNX29P2, LCE1F, KHSRP, SIGLEC16, WRN, ZNF407, EXOC3L2, PLEKHA4, CCIN, NFX1, SHLD2, ATP10D, MUC5B, TTC1, SPTB, POU2F3,
TLR5, ARMCX5, YBX1, LRPPRC, ERCC8, TNRC6C, RBM45, ZNF292, CEP350, ING1, NUP98, GZMA, CSMD1, ASB14, IRAG1, DLGAP5, RINL, ITIH6, MYO15A, ITIH3, GPS2, ANKHD1, GSTO1, TP53, LONP2,
EEA1, PAK4, COG2, CA5B, CHIA, ZNF573, BTRC, MST1, MYCL, NOM1, KHNYN, ZCCHC4, AGPAT3, THOC6, RTEL1, SLC8A1, SLC4A5, AHNAK2, AGBL1, ZNF41, CRY1, CDHR3, LRIF1, CLDN25, BTK,
DOCK3, ARAP2, CHRNG, AR, SIN3A, CRB2, PCDHB2, NPR1, SVIL, PAK6, CWC22, TTN, PLCG2, PRKG2, SDK2, SUN1, TET3, MVD

Gene set: FU-OV-1
